Organism: Homo sapiens
Source: Harmonizome dataset GO Cellular Component Annotations 2023
Set type: cellular component
Association: gene-cellular component associations from curated gene annotations
Measurement: association by literature curation

Genes (186):
AKNA, APC, ARHGEF2, ARL3, AURKA, AURKB, AURKC, BAG2, BEX4, BOD1, CALM1, CALM2, CALM3, CAMSAP1, CAPN6, CASP1, CCDC57, CCDC66, CCT2, CCT3, CCT4, CCT5, CCT6A, CCT7, CCT8,
CDK1, CDK2AP2, CDK5, CDK5RAP2, CDK5RAP3, CENPE, CEP57, CLASP1, CLASP2, CLIP1, CRHBP, CSNK1D, DCDC2, DCDC2B, DCDC2C, DCTN1, DISC1, DLG1, DNM1, DNM1L, DNM2, DNM3, DPP9, DPYSL2, DRC4,
DYNC1H1, DYNC1I2, DYNC2H1, EFHC2, EML1, EML3, EML4, FAM110A, FAM161A, FGF13, FHDC1, FSD1, HAUS8, HDAC6, IQGAP1, KATNAL1, KATNAL2, KATNB1, KCNAB2, KIF11, KIF12, KIF13A, KIF13B, KIF14, KIF15,
KIF16B, KIF17, KIF19, KIF1A, KIF1B, KIF1C, KIF20A, KIF20B, KIF21A, KIF21B, KIF22, KIF23, KIF24, KIF25, KIF27, KIF28P, KIF2A, KIF2B, KIF2C, KIF3A, KIF3B, KIF3C, KIF4A, KIF5A, KIF5B,
KIF5C, KIF6, KIF7, KIF9, KIFAP3, KIFC1, KIFC2, LRPPRC, MACF1, MAP1A, MAP1B, MAP1S, MAP2K2, MAP3K11, MAP4, MAP6, MAP6D1, MAPRE1, MAPT, MATCAP1, MEFV, MID1, MID2, MTA1, MX1,
MX2, NDRG1, NUMA1, OPA1, PARP4, PLK1, POLB, PRC1, PSRC1, PYCARD, RADIL, RMDN1, RMDN2, RMDN3, SARM1, SEPTIN9, SIRT2, SKA1, SKA2, SKA3, SPEF1, SYBU, SYNJ1, TBCC, TBCD,
TBCE, TCP1, TCP11L1, TOGARAM1, TPPP, TPPP2, TPPP3, TRIM54, TRIM55, TRIM63, TTL, TTLL1, TUBA1A, TUBA1B, TUBA1C, TUBA3C, TUBA3D, TUBA3E, TUBA4A, TUBA4B, TUBA8, TUBAL3, TUBB1, TUBB2A, TUBB2B,
TUBB3, TUBB4A, TUBB4B, TUBB6, TUBB8, TUBB8B, TUBD1, TUBE1, TUBG1, TUBG2, ZNF804A

Set: microtubule
Any of the long, generally straight, hollow tubes of internal diameter 12-15 nm and external diameter 24 nm found in a wide variety of eukaryotic cells; each consists (usually) of 13 protofilaments of polymeric tubulin, staggered in such a manner that the tubulin monomers are arranged in a helical pattern on the microtubular surface, and with the alpha/beta axes of the tubulin subunits parallel to the long axis of the tubule; exist in equilibrium with pool of tubulin monomers and can be rapidly assembled or disassembled in response to physiological stimuli; concerned with force generation, e.g. in the spindle. (Gene Ontology, GO_0005874)
Link: http://amigo.geneontology.org/amigo/term/GO:0005874
